Organism: Rattus norvegicus
Source: Gene Ontology annotations
Aspect: biological process
Evidence codes: ISS sequence or structural similarity

Genes annotated directly (2):
- Psmd10 (proteasome 26S subunit, non-ATPase 10): involved in, ISS
- Spdya (speedy/RINGO cell cycle regulator family member A): involved in, ISS

GO term: positive regulation of cyclin-dependent protein serine/threonine kinase activity
Any process that activates or increases the frequency, rate or extent of CDK activity.
Identifier: GO:0045737
Parent terms: is a regulation of cyclin-dependent protein serine/threonine kinase activity; is a positive regulation of cell cycle; is a positive regulation of protein serine/threonine kinase activity; is a positive regulation of cyclin-dependent protein kinase activity
